GO term: regulation of antimicrobial humoral response
Species: Mus musculus
Database: Gene Ontology annotations
Description: Any process that modulates the frequency, rate, or extent of an antimicrobial humoral response.
Identifier: GO:0002759
Parent terms: is a regulation of response to biotic stimulus; is a regulation of humoral immune response; is a regulation of defense response; is a regulation of response to external stimulus
Regulates: regulates antimicrobial humoral response
Child terms with annotated genes: positive regulation of antimicrobial humoral response (7); regulation of antimicrobial peptide production (8)
Aspect: biological process
Evidence codes: IEA electronic annotation; IMP mutant phenotype; ISO sequence orthology

Genes annotated directly (2):
- Ppp2r3c (protein phosphatase 2, regulatory subunit B'', gamma): acts upstream of or within, IMP PMID:16129705
- Gata6 (GATA binding protein 6): involved in, IEA; ISO

Further genes annotated to more specific terms (10):
- Acod1 (aconitate decarboxylase 1)
- Camp (cathelicidin antimicrobial peptide)
- Evpl (envoplakin)
- Il17a (interleukin 17A)
- Il17f (interleukin 17F)
- Ivl (involucrin)
- Klk7 (kallikrein related-peptidase 7 (chymotryptic, stratum corneum))
- Nod2 (nucleotide-binding oligomerization domain containing 2)
- Pgc (progastricsin (pepsinogen C))
- Ppl (periplakin)
